Organism: Homo sapiens
Source: miEAA, NPInter mature

microRNAs (59):
- hsa-miR-4262
- hsa-miR-4310
- hsa-miR-181b-5p
- hsa-miR-142-3p
- hsa-miR-548h-5p
- hsa-miR-4283
- hsa-miR-331-3p
- hsa-miR-3163
- hsa-miR-562
- hsa-miR-543
- hsa-miR-3169
- hsa-miR-1178-3p
- hsa-miR-1256
- hsa-miR-548d-3p
- hsa-miR-181c-3p
- hsa-miR-877-3p
- hsa-miR-1179
- hsa-miR-512-3p
- hsa-miR-1248
- hsa-miR-148b-3p
- hsa-miR-4280
- hsa-miR-548c-3p
- hsa-miR-1269a
- hsa-miR-548w
- hsa-miR-3184-5p
- hsa-miR-33b-3p
- hsa-miR-548k
- hsa-miR-137-3p
- hsa-miR-4282
- hsa-miR-185-3p
- hsa-miR-583
- hsa-miR-423-3p
- hsa-miR-559
- hsa-miR-494-3p
- hsa-miR-590-3p
- hsa-miR-181d-5p
- hsa-miR-630
- hsa-miR-196b-3p
- hsa-miR-4272
- hsa-miR-3179
- hsa-miR-128-3p
- hsa-miR-548j-5p
- hsa-miR-548a-5p
- hsa-miR-152-3p
- hsa-miR-33a-3p
- hsa-miR-607
- hsa-miR-181a-3p
- hsa-miR-632
- hsa-miR-539-5p
- hsa-miR-148a-3p
- hsa-miR-548i
- hsa-miR-3116
- hsa-miR-106a-3p
- hsa-miR-548l
- hsa-miR-3174
- hsa-miR-624-3p
- hsa-miR-196a-3p
- hsa-miR-3137
- hsa-miR-1193

microRNA set: WASL
